microRNA set: specification of animal organ position (GO:0010159)
Species: Mus musculus
Database: miEAA, GO Annotations indirect mature

microRNAs (7):
- mmu-miR-106b-5p
- mmu-miR-137-3p
- mmu-miR-153-3p
- mmu-miR-17-5p
- mmu-miR-20a-5p
- mmu-miR-363-3p
- mmu-miR-92a-3p
